# Brain Death

Organism: Rattus norvegicus
Source: Rat Genome Database disease ontology annotations
Evidence codes: IDA direct assay; IEP expression pattern; IMP mutant phenotype

A state of prolonged irreversible cessation of all brain activity, including lower brain stem function with the complete absence of voluntary movements, responses to stimuli, brain stem reflexes, and spontaneous respirations. Reversible conditions which mimic this clinical state (e.g., sedative overdose, hypothermia, etc.) are excluded prior to making the determination of brain death. (From Adams et al., Principles of Neurology, 6th ed, pp348-9)

Genes annotated directly (6):
- Hmox1 (heme oxygenase 1): IEP PMID:23356498 | treatment, IMP PMID:20819234
- Icam1 (intercellular adhesion molecule 1): IEP PMID:20810760
- Inhbb (inhibin subunit beta B): IEP PMID:15808645
- Itgam (integrin subunit alpha M): IEP PMID:18347540
- Map2k4 (mitogen activated protein kinase kinase 4): IDA PMID:23157661
- Map2k6 (mitogen-activated protein kinase kinase 6): IDA PMID:23157661

Identifier: DOID:9000774
Synonyms: Brain Dead; Coma Depasse; Irreversible Coma
Parent terms: is a Death; is a Coma; is a brain disease
